GOBP_POSITIVE_REGULATION_OF_FIBROBLAST_APOPTOTIC_PROCESS
Mus musculus, MSigDB 2026.2.Mm, GO biological process

positive regulation of fibroblast apoptotic process

Exact source: GO:2000271

Members (8):
- Btg1 (BTG anti-proliferation factor 1)
- Stk17b (serine/threonine kinase 17b (apoptosis-inducing))
- Bid (BH3 interacting domain death agonist)
- Bcl2l11 (BCL2 like 11)
- Socs1 (suppressor of cytokine signaling 1)
- Trp63 (transformation related protein 63)
- Prdm11 (PR domain containing 11)
- Sfrp1 (secreted frizzled-related protein 1)
